Organism: Homo sapiens
Source: Gene Ontology annotations
Aspect: molecular function
Evidence codes: IEA electronic annotation; ISS sequence or structural similarity

Genes annotated directly (1):
- ASTL (astacin like metalloendopeptidase): enables, IEA; ISS PMID:22472438

GO term: glutamic-type peptidase activity
Catalysis of the hydrolysis of peptide bonds in a polypeptide chain by a mechanism involving a glutamate/glutamine catalytic dyad.
Identifier: GO:0070002
Parent terms: is a peptidase activity
